Organism: Homo sapiens
Source: Rat Genome Database disease ontology annotations
Evidence codes: EXP inferred from experiment; IAGP association of genotype and phenotype

Genes annotated directly (2):
- SAG (S-antigen visual arrestin): EXP from CTD PMID:7670478; IAGP from ClinVar; IAGP from ClinVar PMID:25741868; 2 more
- GRK1 (G protein-coupled receptor kinase 1): EXP from CTD; IAGP from ClinVar PMID:25741868

Further genes annotated to more specific terms (24):
- ABCA4 (ATP binding cassette subfamily A member 4)
- CABP4 (calcium binding protein 4)
- CACNA1F (calcium voltage-gated channel subunit alpha1 F)
- CEP78 (centrosomal protein 78)
- FLVCR1 (FLVCR choline and heme transporter 1)
- GNAT1 (G protein subunit alpha transducin 1)
- GNB3 (G protein subunit beta 3)
- GPR179 (G protein-coupled receptor 179)
- GRM6 (glutamate metabotropic receptor 6)
- GUCY2D (guanylate cyclase 2D, retinal)
- LRIT3 (leucine rich repeat, Ig-like and transmembrane domains 3)
- NLRP9 (NLR family pyrin domain containing 9)
- NYX (nyctalopin)
- PDE6B (phosphodiesterase 6B)
- RHO (rhodopsin)
- RIMS2 (regulating synaptic membrane exocytosis 2)
- RLBP1 (retinaldehyde binding protein 1)
- RPE65 (retinoid isomerohydrolase RPE65)
- RPGR (retinitis pigmentosa GTPase regulator)
- SLC24A1 (solute carrier family 24 member 1)
- TRPM1 (transient receptor potential cation channel subfamily M member 1)
- TRPV3 (transient receptor potential cation channel subfamily V member 3)
- USH2A (usherin)
- WDR19 (WD repeat domain 19)

Disease: hereditary night blindness
Identifier: DOID:8498
Synonyms: congenital night blindness; Oguchi's disease; Oguchi disease; Stationary night blindness, Oguchi type
Parent terms: is a night blindness; is a Hereditary Eye Diseases
Child terms with annotated genes: congenital stationary night blindness (26)
